# viral meningitis

Organism: Rattus norvegicus
Source: Rat Genome Database disease ontology annotations
Evidence codes: ISO sequence orthology

A meningitis that has material basis in a viral infection.

Genes annotated directly (1):
- Tlr4 (toll-like receptor 4): ISO PMID:12781911

Further genes annotated to more specific terms (15):
Cd274, Clec12a, Ifnar1, Ifngr1, Il1rl1, Il21r, Irf7, Irf9, Ncr1, Nfkb1, Nfkb2, Pdcd1, Stat1, Stat2, Was

Identifier: DOID:10310
Synonyms: viral meningitides
Parent terms: is a Central Nervous System Viral Diseases; is a meningitis
Child terms with annotated genes: lymphocytic choriomeningitis (15)
